Organism: Homo sapiens
Source: ChEA3 tissue library, breast
Content: genes co-expressed with the factor in samples of this tissue

Co-expressed genes (300):
RP11-144L1.8, RP11-90O23.1, PABPC1P2, RP11-166B14.1, RP11-214J9.1, AC019129.1, RP11-115L11.1, RP11-192M23.1, HSP90AA2P, ZNF678, RSU1P2, RP1-153P14.3, GDAP1L1, PABPC3, ZKSCAN5, ZNF540, TEX11, GJA6P, HMBOX1, SYDE2, PABPC1P4, RP11-346E8.1, RP4-635A23.4, RP11-550A9.1, GRAMD4P5,
CST9LP1, RP11-32B5.5, CNTNAP5, AHCYP3, RBM22P13, RP11-136I14.3, RP11-810O3.2, RMND5A, AC110299.5, RPL21P116, UBE2Q2P16, RP11-241K18.2, UBE2Q2P1, RP11-319C21.1, RPL12P34, CTD-2017C7.3, RP11-144G6.13, CDY1, SNRPCP1, GABRB2, HSPD1P2, RP11-256K7.1, IGHV1-14, WASHC2FP, AC007238.1,
RPL7AP11, GAPDHP75, ZNF33CP, AC092651.1, AC013470.6, GIMD1, AC125232.1, RP6-43L17.1, REC8, RP1-37E16.12, GAPDHP28, UBQLN4P2, PLEKHM3, TSACC, TIPE1, PROX2, CAV2, RPL31P49, RP11-328C8.2, IGHVII-44-3, PABPC1P3, RP11-713H12.1, GNL3, LINC00933, MRPL49P1,
OR4E1, MRPS31P5, RP11-475E11.2, RP11-288H12.3, KRTAP24-1, HMGB1P20, AC098828.3, ZNF273, SMIM35, RP11-45H22.1, SHCBP1L, PDZD9, EEPD1, TBX6, IL2RA, ZNF649, PCDHB11, COX7A2P2, ZNF652P1, CTD-2542C24.2, TEFM, IQCB2P, AL031664.1, RP11-428G5.7, CEP76,
TFAMP2, CTD-2290C23.1, SLC8B1, CYP4F25P, RP11-242C24.2, SNTN, RBBP5, RPL31P28, AC007679.1, BTN3A1, RPL3P10, SHISAL2B, RP11-9J18.1, PABPC1P7, CPO, RP11-77K12.7, VAMP1, RPS2P44, RP11-347C12.1, RP11-771F20.1, C1orf141, PABPC1P5, RPL34P34, RPL21P13, ZNF254,
ZNF680P1, AC002543.2, DNAJC28, ICAM3, RPL7AP26, RPL7AP4, RPL21P123, RPL7AP58, USP47, RP11-392P7.1, ZNF433, AC004938.5, RP1L1, POC1B, MRLN, ZCCHC2, DNAJC5B, SERPINE3, DPRXP1, CAPN7, RPL23AP19, CLUHP11, TMPRSS7, ZNF728, FAM227A,
AC092881.1, NPM1P51, ZNF701, MRGPRX1, NDUFAF1, PLK3, TBCK, VPS54, DUXAP7, GCNA, GUSBP2, AC006499.2, ANAPC1, TENT5C, RP11-959F10.5, ZNF730, RP11-157K17.5, RPL18AP15, TSC22D2, CIPC, VPS28, ZNF224, TXK, ZNF724, DRC5,
RP11-462D18.2, RP11-696L21.2, RP11-778D9.4, DNAJB7, CARM1LP, PABPC1P1, BATF, RFTN1P1, AC073264.10, ASB4, ZNF417, GUSBP5, CCDC141, RP11-428L21.2, SERPINB10, HSP90AA4P, APELA, RPL9P3, RP11-259F16.3, RNF103, BIRC8, MED6, RPL3L, IMPG2, RP3-453I5.2,
RP11-820K3.3, EEF1B2P1, TCP1P1, SEPTIN7P7, GPR155, TRUB2, RPS6P25, AC020550.7, FGFR1OP2P1, RPS15AP18, TAS2R40, RPL3P13, PLPP6, AC004158.1, ZNF736P1Y, VN2R3P, RORA, HSPE1P10, OR5D2P, PRDX2P4, MTPAP, RPL23AP15, NDUFA5P7, RPS12P28, FCRL3,
RP11-484D4.3, ACTG1P17, CTD-3018O17.6, IGLVV-58, XXBAC-BPG181M17.5, FSCN1P1, LYPLA1P3, RPL10AP1, SLC35D2, CEP57L1P1, RPL3P8, SMG1P5, NPM1P33, OR10AE1P, RPS16P8, NIFKP6, AC000077.2, ZNF876P, RP3-486D24.1, RP11-326C3.4, IRF4, AC002486.2, PLA2G7, OR10Z1, AC068522.4,
UCP3, SEMG2, RPL7AP30, OR10V3P, RPL18AP14, ZMYM5, AC141586.5, NPM1P31, GEN1, MTCO1P30, RP3-405J10.5, STXBP2, RP11-346D6.4, CYP3A43, SCHIP1, KRR1, RP11-325E14.2, SEPTIN7P6, ZNF594, NPM1P12, KLHL28, RP11-405A12.1, FCRL6, PTGR2, RBBP6,
CSRNP1, AC010412.1, AC022405.1, CCDC160, TAPBPL, TSSK3, HNRNPA1P3, NPM1P45, HSPA13, RPL5P22, KRT32, RPL36AP51, MTCO3P1, GPR150, TRAV36DV7, GRIK5, CTA-215D11.4, UBA52P6, CTD-2063L20.1, ZNF726, SEPTIN12, ING5, PIGUP1, SUMO2P20, PIGBOS1

Transcription factor: ZNF782 (zinc finger protein 782)
